Organism: Mus musculus
Source: Mouse Genome Informatics, Mammalian Phenotype annotations of single-gene genotypes

Genes whose perturbation gives this phenotype (25):
- Kdf1 (keratinocyte differentiation factor 1): Kdf1<shd>/Kdf1<shd> PMID:24075906
- Ppard (peroxisome proliferator activator receptor delta): Ppard<tm1Wwah>/Ppard<+> PMID:11514592
- Sharpin (SHANK-associated RH domain interacting protein): Sharpin<cpdm>/Sharpin<cpdm> PMID:8774148
- Card14 (caspase recruitment domain family, member 14): Card14<em9Lutzy>/Card14<+> PMID:29689250
- Lgals7 (lectin, galactose binding, soluble 7): Lgals7<tm1Ijmfp>/Lgals7<tm1Ijmfp> PMID:18829868
- Slc27a4 (solute carrier family 27 (fatty acid transporter), member 4): Slc27a4<pskn>/Slc27a4<pskn> PMID:23226340
- Slurp1 (secreted Ly6/Plaur domain containing 1): Slurp1<tm1Lex>/Slurp1<tm1Lex> PMID:24499735
- Krt9 (keratin 9): Krt9<tm1(KOMP)Vlcg>/Krt9<tm1(KOMP)Vlcg> PMID:23962810
- Pkp3 (plakophilin 3): Pkp3<tm1.1Fvr>/Pkp3<tm1.1Fvr> PMID:18079750
- Grhl3 (grainyhead like transcription factor 3): Grhl3<tm1Bogi>/Grhl3<tm1Bogi> PMID:16949565; Grhl3<tm1Jane>/Grhl3<tm1Jane> PMID:22094257
- Rassf9 (Ras association (RalGDS/AF-6) domain family (N-terminal) member 9): Rassf9<Tg(PDLIM7*)2Cml>/Rassf9<Tg(PDLIM7*)2Cml> PMID:21445300
- Aldh3a2 (aldehyde dehydrogenase family 3, subfamily A2): Aldh3a2<tm1b(EUCOMM)Wtsi>/Aldh3a2<tm1b(EUCOMM)Wtsi> PMID:27053112
- Acer1 (alkaline ceramidase 1): Acer1<tm1a(EUCOMM)Wtsi>/Acer1<tm1a(EUCOMM)Wtsi> PMID:27126290
- Paqr3 (progestin and adipoQ receptor family member III): Paqr3<tm1Ychn>/Paqr3<tm1Ychn> PMID:18550569
- Krt2 (keratin 2): Krt2<tm1a(KOMP)Wtsi>/Krt2<tm1a(KOMP)Wtsi> PMID:24751727
- Ctsl (cathepsin L): Ctsl<tm1Cptr>/Ctsl<tm1Cptr> PMID:11023992; Ctsl<tm1.2Thre>/Ctsl<tm1.2Thre> PMID:25222295; Ctsl<tm1Cptr>/Ctsl<tm1Cptr> PMID:25222295
- Cyld (CYLD lysine 63 deubiquitinase): Cyld<tm1Ref>/Cyld<tm1Ref> PMID:16713561
- Relb (Relb proto-oncogene, NFKB subunit): Relb<tm1Brv>/Relb<tm1Brv> PMID:10940923
- Lrig1 (leucine-rich repeats and immunoglobulin-like domains 1): Lrig1<tm1Ita>/Lrig1<tm1Ita> PMID:12067728
- Irf6 (interferon regulatory factor 6): Irf6<Gt(OST398253)Lex>/Irf6<Gt(OST398253)Lex> PMID:17041601
- Sgpp1 (sphingosine-1-phosphate phosphatase 1): Sgpp1<tm1(KOMP)Vlcg>/Sgpp1<tm1(KOMP)Vlcg> PMID:23637227
- Slurp2 (secreted Ly6/Plaur domain containing 2): Slurp2<tm1Lex>/Slurp2<tm1Lex> PMID:26967477
- Klf10 (Kruppel-like transcription factor 10): Klf10<tm1Wkle>/Klf10<tm1Wkle> PMID:22349513
- Chuk (conserved helix-loop-helix ubiquitous kinase): Chuk<tm2Yhu>/Chuk<tm2Yhu> PMID:23597566
- Cst6 (cystatin E/M): Cst6<ichq>/Cst6<+> PMID:9212754

Phenotype: increased keratinocyte proliferation
increase in the expansion rate of keratinocytes by cell division
Identifier: MP:0009583
Parent terms: is a increased cell proliferation; is a abnormal keratinocyte proliferation
